Organism: Rattus norvegicus
Source: Alliance of Genome Resources disease annotations
Evidence codes: IEA electronic annotation

Associated genes (1):
- Alx1 (ALX homeobox 1): implicated via orthology, IEA based on ALX1 (Hsa), Alx1 (Mmu), alx1 (Dre)

Disease: frontonasal dysplasia 3
A frontonasal dysplasia that has material basis in homozygous mutation in the ALX1 gene on chromosome 12q21.
Identifier: DOID:0081047
Synonyms: ALX1-RELATED CONDITION; FND3; FRONTONASAL DYSPLASIA - SEVERE MICROPHTHALMIA - SEVERE FACIAL CLEFTING SYNDROME
Parent terms: is a autosomal recessive disease; is a frontonasal dysplasia; is a intellectual disability; is a microphthalmia; is a cleft palate; is a Hypertelorism
